Organism: Homo sapiens
Source: miEAA, miRWalk GO mature

microRNAs (36):
- hsa-miR-1-3p
- hsa-miR-106b-5p
- hsa-miR-122-5p
- hsa-miR-1229-3p
- hsa-miR-124-3p
- hsa-miR-15b-5p
- hsa-miR-16-5p
- hsa-miR-188-5p
- hsa-miR-192-5p
- hsa-miR-199a-3p
- hsa-miR-215-5p
- hsa-miR-216a-5p
- hsa-miR-25-3p
- hsa-miR-26b-5p
- hsa-miR-29a-3p
- hsa-miR-30a-5p
- hsa-miR-320a-3p
- hsa-mir-328
- hsa-miR-328-3p
- hsa-miR-330-3p
- hsa-miR-331-3p
- hsa-miR-335-5p
- hsa-miR-34a-5p
- hsa-miR-373-3p
- hsa-miR-375-3p
- hsa-miR-423-5p
- hsa-mir-520c
- hsa-miR-520c-3p
- hsa-miR-608
- hsa-miR-615-3p
- hsa-miR-708-5p
- hsa-miR-744-5p
- hsa-miR-760
- hsa-miR-93-3p
- hsa-miR-935
- hsa-miR-98-5p

microRNA set: GO0030212 hyaluronan metabolic process
